Organism: Bos taurus
Source: Gene Ontology annotations
Aspect: cellular component
Evidence codes: IBA biological aspect of ancestor; IDA direct assay; IEA electronic annotation

Genes annotated directly (7):
- ANXA7 (annexin A7): located in, IDA PMID:1911746; IEA
- CYB561 (cytochrome b561): is active in, IBA | located in, IDA PMID:2460342; IEA
- DNM1 (dynamin 1): located in, IDA PMID:20702699
- SYP (synaptophysin): located in, IDA PMID:20702699
- ANXA4 (annexin A4): located in, IDA PMID:1911746; IEA
- ANXA6 (annexin A6): located in, IDA PMID:1911746; IEA
- DBH (dopamine beta-hydroxylase): located in, IDA PMID:2620060; IEA

Genes annotated directly: located in, IEA (7):
ATP8A1, SLC17A9, ANXA3, SYT1, ANXA11, DNAJC5, ANXA8L1

GO term: chromaffin granule membrane
The lipid bilayer surrounding a chromaffin granule, a specialized secretory vesicle found in the cells of adrenal glands and various other organs, which is concerned with the synthesis, storage, metabolism, and secretion of epinephrine and norepinephrine.
Identifier: GO:0042584
Parent terms: is a secretory granule membrane; part of chromaffin granule
